# TG(22:0/18:4(6Z,9Z,12Z,15Z)/18:4(6Z,9Z,12Z,15Z))

Organism: Homo sapiens
Source: Harmonizome dataset HMDB Metabolites of Enzymes
Set type: metabolite
Association: protein-metabolite associations by manual literature curation
Measurement: association by literature curation

Genes (34):
APOA1, APOA4, APOA5, APOB, APOC3, APOE, CD36, CEL, CES1, CETP, CPT1A, CPT1B, CPT2, DGAT1, DGAT2, LIPA, LIPC, LIPE, LIPF, LIPG, LPL, MGLL, MOGAT1, MOGAT2, MOGAT3,
MTTP, P4HB, PLB1, PNLIP, PNLIPRP1, PNLIPRP2, PNPLA3, PNPLA4, SLC27A1

Link: http://www.hmdb.ca/metabolites/HMDB46875
